Actinoplanes sp. SE50/110: curated Gene Ontology annotations
Source: UniProt-GOA
Evidence codes: IDA direct assay; ISS sequence or structural similarity

NAD+ catabolic process (biological process, GO:0019677)
- ACPL_3149 (NAD(+) hydrolase ApTIR): involved in, IDA PMID:29395922

polysaccharide biosynthetic process (biological process, GO:0000271)
- acbB (dTDP-glucose 4,6-dehydratase): involved in, ISS

NAD+ nucleosidase activity (molecular function, GO:0003953)
- ACPL_3149: enables, IDA PMID:29395922

dTDP-glucose 4,6-dehydratase activity (molecular function, GO:0008460)
- acbB: enables, ISS

glucose-1-phosphate thymidylyltransferase activity (molecular function, GO:0008879)
- acbA (Glucose-1-phosphate thymidylyltransferase): enables, ISS
